Organism: Homo sapiens
Source: GenCC gene-disease validity submissions

Genes (1):
- IFT172 (intraflagellar transport 172): moderate (autosomal recessive, Ambry Genetics); strong (autosomal recessive, Labcorp Genetics (formerly Invitae)) PMID:25168386 PMID:28559085

Disease: retinitis pigmentosa 71
Identifier: MONDO:0014618
